Gene list: TG(18:2(9Z,12Z)/20:1(11Z)/18:4(6Z,9Z,12Z,15Z))
Species: Homo sapiens
Database: Harmonizome dataset HMDB Metabolites of Enzymes
Link: http://www.hmdb.ca/metabolites/HMDB52570
Set type: metabolite
Association: protein-metabolite associations by manual literature curation
Measurement: association by literature curation

Genes (34):
APOA1, APOA4, APOA5, APOB, APOC3, APOE, CD36, CEL, CES1, CETP, CPT1A, CPT1B, CPT2, DGAT1, DGAT2, LIPA, LIPC, LIPE, LIPF, LIPG, LPL, MGLL, MOGAT1, MOGAT2, MOGAT3,
MTTP, P4HB, PLB1, PNLIP, PNLIPRP1, PNLIPRP2, PNPLA3, PNPLA4, SLC27A1
